Organism: Homo sapiens
Source: ChEA3 tissue library, other lower GI
Content: genes co-expressed with the factor in samples of this tissue

Co-expressed genes (300):
YIPF4, CD200, AC025335.1, ZNF774, SLC35E3, CHST12, SCAND2P, ANKRD18A, RP11-1223D19.1, MEMO1, TRIM72, UBE2Q2P1, ZNF791, F2RL3, RP11-451G4.2, HSPA4L, DUSP28, EXPH5, USP8, C5AR2, PNPT1, NANOG, MTO1, BBOF1, PGBD4,
ZBTB8B, RP11-353N4.5, ORC6, ZNF382, UPF2, ZNF793, ANKRD20A1, AC073065.3, GPAA1P2, ZNF556, ZNF26, MPV17L, ZNF101, SLAMF6, CCR4, RP11-10O17.1, ZNF283, RASEF, GDPGP1, MLIP, ARHGEF38, ATP6V0D2, FAM227A, VASH2, C17orf75,
POLN, ERCC4, TMEM209, BNIPL, DNAAF1, RSPH3, HRK, FAM221A, TANGO2, DNAL1, CARD14, FRRS1L, CNR2, CHST6, SLC9A7, RBM22P2, SRGAP1, LARP1B, WHAMM, CFAP92, TRAPPC2, SCRG1, SCIMP, CYP1A2, METTL21A,
NMNAT1, RNPC3, ZBTB25, CACNG8, ZNF891, CFAP97D1, PHACTR4, GEMIN6, RSKR, CEP104, CICP27, TSPAN10, RP11-346I3.2, ZNF844, EFCAB11, GIGYF2, MCF2L2, CLIP1, AC110926.4, DMAC2L, ZNF765, RP11-111M22.2, C15orf40, DHFR2, AK9,
TTPAL, HEBP2, SSTR2, ERC2, SGO2, FBXW10, HINFP, RASGRP3, P2RX7, RP11-680E19.1, C3orf62, P2RX5-TAX1BP3, SH2D3A, ARHGEF35, HMGB1P5, IKZF3, NUBPL, ABHD11, DLEU1, NEK5, GFOD2, GOSR1, ZNF302, ZNF675, ZNF8,
C2orf92, TAF1D, ZNF567, ANKRD12, CFAP221, TRIM41, PRXL2C, STRC, ZNF566, SNX22, KIAA2012, RP11-570L14.1, GBP1P1, SLC26A8, ZNF273, DOCK8-AS1, LRRFIP1, TMEM266, ZNF713, FBXL20, METTL2B, ZBTB8A, GMEB1, STPG1, RP4-701O16.5,
MAGI1, BTBD7P1, TMEM192, ADRA1A, GABPB2, RP11-252A24.2, ZNF506, PDP2, TNFRSF10A, PLA2G2C, MCPH1, ZNF483, AP006285.1, AP006285.2, OPA3, IFT54, ZNF396, PRRG4, RGSL1, DDX46, LIN28A, E2F3P2, RPS6KA5, SLC50A1, TMEM191C,
RP11-307A17.2, DFFA, FBXO27, CTB-167G5.6, CACNA1A, TMEM231, RAB40B, TNFRSF9, CA5A, FRMPD1, ZNF234, AHI1, SPRYD4, LYPD5, DYNC1I2, KCNJ14, TRIM73, SLC25A45, PRRG3, RP11-566K19.12, TSLIG3C, ZNF620, TOP1, ZNF583, AC069542.1,
ZNF688, MTDH, AC074019.2, MUC20, RP11-506B6.7, SYAP1, SLC25A16, FSD2, TMEM161B, RRN3P3, CABP4, CCL16, ZMYND8, RP11-567M21.3, LRRC74B, CCDC32, ATP1A4, RP4-569D19.5, CFAP251, ZC3H6, ZNF674, PKD2L2, RPL7L1, AC019109.1, XKR4,
ZRSR2, AICDA, COX20, TBX6, AP003068.18, AC004019.10, USP49, CATIP, PROSER2, SRGAP3, EIF5B, PEX26, LRCH3, LMNTD1, STMND1, SMARCC1, IRX3, PHACTR1, DYNC2I1, PIGL, CA5B, FAM177A1, SLC25A33, DCDC1, ALG14,
RP11-383F6.1, OLA1P2, ZNF431, ARSD, CXorf38, SPN, AC093642.5, TBCCD1, NPFFR1, RBFOX3, ZNF7, C6orf141, MPHOSPH8, RPP14, TMEM213, PLIN5, SENP8, ARID4B, RHD, CMB9-22P13.1, SAG, RHEX, KCNG4, NBPF9, DDX52,
SEPTIN12, KLK11, GPS2, ZNF701, SLTM, FAM133B, TLCD2, ARID3B, RSPH10B2, ARHGAP8, EPB41L4A, DRAXIN, KLC3, TADA2A, LARP7, C2CD4B, SLC35E1, CTRC, AP1M1, YTHDC1, SRP19, RP11-192H23.4, VPS53, ZNF554, ZNF430

Transcription factor: ZNF383 (zinc finger protein 383)
